Organism: Homo sapiens
Source: Harmonizome dataset GeneRIF Biological Term Annotations
Set type: biological term
Association: gene-biological term associations from literature-supported statements describing functions of genes
Measurement: association by literature curation

Genes (147):
ABCB1, ABCE1, ACAD9, ACE, ADAM17, AHSP, AKT1, ALB, ALKBH2, ALOX5, APH1B, APOC2, APOH, APP, ARHGDIA, ATM, ATMIN, ATRX, B2M, BCAT2, BIN1, BLM, BRIP1, C5, CASR,
CBS, CCL2, CD38, CKM, CLIP1, COX4I1, COX6A1, COX6B1, COX6C, COX7A1, CP, CPT1A, CPT1C, CRAT, CRYBA1, CRYGS, CXCL12, CYP19A1, CYP24A1, CYP3A4, DCLRE1B, DCX, DNA2, DRD3, DYNLL1,
EGFR, EGLN2, EME1, EP300, EPOR, ERCC1, ERCC4, EXO1, F2, FAAP24, FANCM, FDFT1, FEN1, GCLC, GFER, GLRA1, GPLD1, GRAP2, GSTM1, GSTP1, GSTT1, H1-1, H1-2, H1-3, H2AX,
HMGCR, HMOX1, IAPP, IDO1, IL10, IL18, IL2, INS, ISG15, KRAS, LYZ, MAP4K2, MAPK14, MPO, MSR1, MT1A, MTRR, MUS81, NCF1, NCSTN, NDUFAF1, NF1, NFKB1, NOS2, OCRL,
OXTR, PARP1, PIF1, PLAUR, PMEL, POLB, PRNP, PSEN1, PSEN2, PSMA4, PSMA7, PTGIS, RAB3IL1, RAB6A, RAB8A, RAD51AP1, RAD51C, RAD52, RAPGEF3, RAPGEF4, RHOA, RMI1, RNF5, RPA1, SCNN1A,
SCNN1B, SCNN1G, SNCA, SNX6, SUPV3L1, TAOK1, TDO2, TERF2, THY1, TIMM21, TLR3, TNFRSF10B, TOP1, TOP3A, TP53, TREX1, TTR, UBE2E1, UGDH, VEGFA, WRN, XRCC3

Set: intermediates
